microRNA set: CAGCUCC
Species: Homo sapiens
Database: miEAA, miRBase Seed family mature

microRNAs (1):
hsa-miR-6736-3p
